epidermal cell differentiation (GO:0009913)
Mus musculus, miEAA, GO Annotations indirect mature

microRNAs (19):
mmu-miR-3061-3p mmu-miR-9-5p mmu-miR-10a-5p mmu-miR-20a-5p mmu-miR-694 mmu-miR-26a-5p mmu-miR-7a-5p mmu-miR-1191a mmu-miR-10b-5p mmu-miR-340-5p mmu-miR-137-3p mmu-miR-203-3p mmu-miR-7b-5p mmu-miR-92a-3p mmu-miR-214-3p mmu-miR-145a-5p mmu-miR-29b-1-5p mmu-miR-1948-3p mmu-miR-1a-3p
